Relations of Homo sapiens SDHAP1 in curated interaction databases, through Pathway Commons

SDHAP1 interacts with TRIM25 (BioGRID) [PMID 29117863].